ZFHX4 (zinc finger homeobox 4)
Homo sapiens, ChEA3 tissue library, ovary

Content: genes co-expressed with the factor in samples of this tissue

Co-expressed genes (300):
OR4F4, DEFB115, TOPAZ1, OR52J3, SLC15A5, OR6C3, WFDC9, FABP9, OR2T6, LACRT, PLCZ1, SPINT4, OR4X1, DEFB121, OR52E2, UOX, OR4C13, OR10A5, OR4F21, OR4C10P, RIT2, RP13-157F18.2, ELSPBP1, OR2AK2, KCNK18,
RP11-652G5.2, OR2T33, IFNA4, UBTFL7, AWAT1, IL36B, SPATA16, GLT6D1, DEFB109B, PRAMEF10, ZC2HC1B, ERVV-1, GOLGA8F, CYLC1, LGALS16, PRAMEF4, GABRR3, OR51G1, DEFB108A, OR51B6, OR2W1, API5P2, TAS2R8, OR2H1, LALBA,
OR52W1, SPZ1, OR56B2, FRMPD2B, OTOL1, CH17-264B6.4, SPANXN4, TARDBPP2, OR6C4, FAM106C, KRTAP20-3, CABS1, RP11-119D9.4, TNP1, TRGJP2, OR56A5, BPIFB6, RSPO2, OR56B1, SPDYE22P, OR4F17, OR4K8P, OR4C5, SEMG1, TAS2R9,
SSU72L3, RP11-481N16.1, TRGJ1, TRGJ2, OR8A1, OR52B2, OVCH1, OR4H12P, GSTA7P, RP11-404J24.1, IGKV1OR1-1, CTD-2132H18.5, CPO, BMS1P3, OR52A5, OR51K1P, OR1B1, ADAD1, OR51T1, PPIAL4F, OR4M1, RP11-754I20.3, OR8B12, UBTFL5, ENTHD1,
EI24P2, SPANXN3, PRAMEF6, OR10Z1, TRIM64C, TSBP1, ADAM7, OR52I2, GPR139, OR6K4P, DEFB104A, DAZL, DEFB104B, CPA6, KIR3DL2, RP11-1396O13.14, OR2T4, OR6C75, PTPN20CP, OR2M2, KIR3DL1, PPIAL4E, OR51D1, PRAMEF33, OR12D1,
TMPRSS11F, GPRC6A, NBPF7P, OR13C3, CCDC196, OR10J3, TCP11X3P, OVOS2P, IL22, SAXO1, OR5K3, PLSCR5, OR1L4, AMBN, ACCSL, OR2T2, DNASE2B, OR4X2, OR52D1, OR10H4, NF1P1, OR10A2, CTD-3187F8.12, NPIPB9, OR51A7,
PDE6C, VN2R1P, OR10J1, OR5H1, OR4N2, TPTE2P3, AC104389.32, OR6K6, CFAP141, OR1D2, TRIM53CP, DEFB106B, TAS2R7, IFNA10, CDH12P2, SI, RP11-656G20.1, NBPF6, NF1P2, RP11-294C11.8, IL9, OR4K11P, OR4F3, SPDYE7P, OR4G2P,
DDX4, RHAG, NOX3, AC243790.1, OR4K15, FABP12, OR1L1, RP11-294C11.1, OR2L5, RFX6, RGPD8, OR5BS1, SATL1, SULT1C3, RP11-163O19.10, IGKV1OR2-118, DGAT2L6, UGT2B28, OR4K13, SUMO1P1, OR4A47, OR52E5, BPIFC, OR2M4, OR52K1,
RP3-401D24.1, RP11-758G22.2, IFNA7, AC125634.1, DNAH12, CIMIP6, ZP2, TPTE2, CR1L, DEFB108B, DEFB109A, ATP13A5, LRRC72, HNRNPCL2, MROH2B, OR56A3, MUC12, CXorf51B, OR2M3, OR10J4, TCP11X1, OR4F7P, TG, POTEB, DEFB108D,
REXO1L2P, BTG4, SPAM1, PRAMEF31P, SMG1P6, MORC1, TRIM75, GSTA12P, TRIM43B, ZNF705B, CCNYL3, MTCO3P23, GSTA6P, SLCO6A1, PDZK1P1, FRMD7, OR14C36, SDR16C6P, MYO1H, SCN10A, OR4C3, BMX, SEMG2, RP11-294C11.11, KLRC2,
PSG11, CCDC63, OR52B4, OR4K1, SPATA31D3, UGT2B25P, OR4B1, OR2T1, LUZP4, ZNF705CP, SMG1P1, OR10K1, UGT2B24P, CH17-13I23.1, FAM106A, SPMIP7, SLC26A5, OR4Q3, POTEB2, ANKRD30BP1, TRIM51DP, OR4F8P, KIR3DP1, PARGP1, ASIC5,
RP11-294C11.9, WFDC6, OR5H7P, OR1E2, CTD-2299I21.1, CNTN6, GUCY2F, OR10K2, OR2M1P, ABBA01000934.1, SLC9B1P4, SLC25A31, NLRP14, GPX5, OR2T27, PPP1R3A, KRTAP11-1, OR2L2, CHIA, SMG1P5, DEFB119, TCP11X2, OR52N1, KRTAP25-1, PATE1
